Organism: Mus musculus
Source: Gene Ontology annotations
Aspect: molecular function
Evidence codes: IBA biological aspect of ancestor; IDA direct assay; IEA electronic annotation; ISO sequence orthology; ISS sequence or structural similarity

Genes annotated directly (11):
- Nrgn (neurogranin): enables, ISO; IEA
- Pitpnc1 (phosphatidylinositol transfer protein, cytoplasmic 1): enables, ISO
- Gramd1b (GRAM domain containing 1B): enables, IDA PMID:30220461
- Cidea (cell death-inducing DNA fragmentation factor, alpha subunit-like effector A): enables, IDA PMID:26609809
- Plcd1 (phospholipase C, delta 1): enables, IDA PMID:23892088
- Gsdmd (gasdermin D): enables, IDA PMID:27383986
- Cidec (cell death-inducing DFFA-like effector c): enables, IDA PMID:26609809; IDA PMID:30361435
- Plekhn1 (pleckstrin homology domain containing N1): enables, ISS; IBA; IEA; ISO
- Deptor (DEP domain containing MTOR-interacting protein): enables, ISS; ISO
- Cideb (cell death-inducing DNA fragmentation factor, alpha subunit-like effector B): enables, IDA PMID:26609809
- Smpd3 (sphingomyelin phosphodiesterase 3, neutral): enables, IDA PMID:21550973

Genes annotated directly: enables, IEA; ISO (8):
Atp13a2 Commd1 Mapkap1 Pitpnm1 Pltp Rapgef2 Rapgef6 Sestd1

Genes annotated directly: enables, ISS; IEA; ISO (7):
Mark1, Pacsin2, Uqcc3, Opa1, Micall1, Nme3, Jph2

GO term: phosphatidic acid binding
Binding to phosphatidic acid, any of a class of glycerol phosphate in which both the remaining hydroxyl groups of the glycerol moiety are esterified with fatty acids.
Identifier: GO:0070300
Synonyms: phosphatidate binding
Parent terms: is a phospholipid binding; is a anion binding
